Gene set: negative regulation of cell migration
Species: Homo sapiens
Database: Harmonizome dataset GO Biological Process Annotations 2025
Description: Any process that stops, prevents, or reduces the frequency, rate or extent of cell migration. (Gene Ontology, GO_0030336)
Link: http://amigo.geneontology.org/amigo/term/GO:0030336
Set type: biological process
Association: gene-biological process associations from curated gene annotations
Measurement: association by literature curation

Genes (185):
ALOX15B ING1 ADIPOQ DDX18 NF2 DRD2 DAG1 PIP5KL1 MAPK15 C1D ADORA3 ATP1B2 PTPRK SULF1 GTPBP4 RHOB HDAC1 CLASP1 SP100 PTPN23 CLASP2 STC1 FIGNL2 ARID4A TGFBR1
CD74 PTPRU RAP2C ADAMTS9 SAP30 LIMCH1 KANK1 CLDN3 ING3 SRGAP2C ARPIN-AP3S2 BRMS1L FZR1 TMIGD3 NOG FOXO3 MMRN2 PTPRJ BMP10 LDLRAD4 NODAL AFDN SERPINE1 FGF13 TCAF1
HDAC2 RAP2A CLIC4 COL3A1 DACH1 RNF41 MACIR ARID2 ZMYND8 ARHGDIB DNAI3 NEDD9 PTPRM IGFBP5 SFRP2 PLXNB3 CALR DPYSL3 PFN2 THBS1 MCTP1 MAGI2 MITF PTPRG SRGAP1
SERPINB1 SCAI ADAM15 MIA3 HMOX1 NGFR OGT TRIB1 CITED2 MARVELD3 ADARB1 SLURP1 ITGB1BP1 APOH MCC GSK3B CLDN5 EMILIN2 SUDS3 GJA1 JAG1 EMILIN1 STK24 DUSP22 ACVRL1
IFITM1 RBBP7 ACVR1C CORO1C NAV3 TBX5 BMPR1A SVBP RAP2B IL4 TMEFF2 ROBO1 SHH PTEN PTPRT ADGRB1 RBBP4 CDH11 TET1 DCN RNASE1 SYNJ2BP EPHA4 PODN EVL
HOXA7 DNAJA4 DPEP1 SLIT2 DUSP10 PTPRR TP53INP1 SAP30L SIN3B NKX2-1 KRT16 PHLDB2 DSG3 EPHA1 ADIPOR1 TACSTD2 S100A9 APOE RNF20 TGFBR3 SIN3A HYAL2 ENG ARID4B SMAD7
EPPK1 NR2F2 SRGAP2 NF1 SFRP1 SRGAP2B BST2 DUSP3 STK26 IGFBP3 DAB2IP TPM1 ADTRP NEXMIF RECK DLG5 KRIT1 TNN DLC1 VCL CX3CL1 FUZ ARHGAP4 GDF2 SINHCAF
SAP130 THY1 DLL4 CYP1B1 TMEM196 CHRD TIMP1 CLDN19 ADGRG1 NDRG4
